# GOMF_HISTONE_H3K9ME2_3_READER_ACTIVITY

Organism: Homo sapiens
Source: MSigDB 2026.2.Hs, GO molecular function

histone H3K9me2/3 reader activity

Members (25):
CBX2 DPPA3 HLTF CDY2B FGF2 CDY1 HDGFL2 UHRF1 CDY1B TNRC18 SETDB1 PHF13 CBX1 CDYL RRP8 UHRF2 CDY2A CDYL2 ATRX CBX3 SUV39H2 MPHOSPH8 SUZ12 CBX5 BRD3

Exact source: GO:0062072
